fusome
Homo sapiens, Harmonizome dataset COMPARTMENTS Text-mining Protein Localization Evidence Scores

A large intracellular spectrin-rich structure that has been found in insect germline cells and mammalian hematopoietic cells. The fusome is an elongated, branched structure, formed from the spherical spectrosome organelle. (Gene Ontology, GO_0045169)

Set type: cellular component
Association: protein-cellular component associations from automated text-mining of biomedical literature
Measurement: association by text-mining

Genes (26):
BICD1, OTUB1, PARD3, ANLN, GAS2, BBS2, ANK1, SPTB, KLHL2, KDM1A, PIWIL1, LGALS7, CUL1, PAFAH1B1, DNAH14, DNAH12, DNAH5, DYNC1H1, KIF11, DNAH9, VCP, UBE2H, PFN4, PFN2, P4HB,
PFN1
